Organism: Drosophila melanogaster
Source: FlyEnrichr library GO Biological Process GeneRIF
Set type: genes linked to the term through PubMed papers that mention both

Genes (11):
- 8680145
- not (non-stop)
- fz (frizzled)
- ci (cubitus interruptus)
- ec (echinus)
- e(y)2 (enhancer of yellow 2)
- Usp7 (Ubiquitin-specific protease 7)
- Mp (Multiplexin)
- 192347
- Asx (Additional sex combs)
- Usp5 (Ubiquitin specific protease 5)

Set: protein deubiquitination (GO:0016579)
